positive regulation of epidermal growth factor receptor signaling pathway
Xenopus tropicalis, Gene Ontology annotations

Any process that activates or increases the frequency, rate or extent of epidermal growth factor receptor signaling pathway activity.

Identifier: GO:0045742
Synonyms: positive regulation of EGF receptor signaling pathway; positive regulation of EGF receptor signalling pathway; positive regulation of EGFR signaling pathway; up regulation of epidermal growth factor receptor signaling pathway; up-regulation of epidermal growth factor receptor signaling pathway; upregulation of epidermal growth factor receptor signaling pathway
Parent terms: is a regulation of epidermal growth factor receptor signaling pathway; is a positive regulation of ERBB signaling pathway
Regulates: positively regulates epidermal growth factor receptor signaling pathway
Aspect: biological process
Evidence codes: IBA biological aspect of ancestor

Genes annotated directly: involved in, IBA (7):
hip1, pde6h, pde6g, LOC100498474, hip1r, shkbp1, afap1l2
